Structure: 2nd molar
Species: Mus musculus
Database: Alliance of Genome Resources curated wild-type expression
Identifier: EMAPA:38265
Parent terms: is a molar
Child terms with annotated genes: lower jaw 2nd molar (5)
Aspect: anatomical structure

Genes expressed here (9):
- Rps6ka1 (ribosomal protein S6 kinase A1): (TS24, RNA in situ) PMID:24416220; (TS26, RNA in situ) PMID:24416220
- Rps6ka6 (ribosomal protein S6 kinase A6): (TS24, RNA in situ) PMID:24416220
- Ncam1 (neural cell adhesion molecule 1): (TS22, immunohistochemistry) PMID:12489161
- Pitx2 (paired-like homeodomain transcription factor 2): (TS26, RNA in situ) PMID:9541211
- Phex (phosphate regulating endopeptidase homolog, X-linked): (TS28, RNA in situ) PMID:9524191
- Rps6ka3 (ribosomal protein S6 kinase A3): (TS26, RNA in situ) PMID:24416220; (TS24, RNA in situ) PMID:24416220
- Dmp1 (dentin matrix protein 1): (TS27, knock-in reporter) PMID:14514755
- Prrx2 (paired related homeobox 2): (TS24, RNA in situ) PMID:9403116
- Rps6ka2 (ribosomal protein S6 kinase A2): (TS24, RNA in situ) PMID:24416220

Further genes annotated to more specific terms (2):
Lhx8 Postn
